Gene list: PMC5940387-oncotarget-09-21259-s002.xlsx-down-regulated-Supplementary Table 1 Differentially Expressed Genes
Species: Homo sapiens
Database: Enrichr library Rummagene signatures
Study: PMC5940387
Set type: gene sets mined from supplementary tables of open-access papers
Resource: https://rummagene.com/

Labelled down (24):
ADGRG7 DBH MT2A LCAT CLEC4G FCN2 NAT2 CHST4 PAMR1 PTH1R FCN1 HAMP NAT1 CLEC1B IGFALS CNDP1 MT1X SRD5A2 TTC36 COLEC10 CYP1A2 VIPR1 APOF ECM1
